Organism: Mus musculus
Source: Mouse Genome Informatics, Mammalian Phenotype annotations of single-gene genotypes

Genes whose perturbation gives this phenotype (42):
- Slc39a13 (solute carrier family 39 (metal ion transporter), member 13): Slc39a13<tm1Thir>/Slc39a13<tm1Thir> PMID:18985159
- Fbn1 (fibrillin 1): Fbn1<Tsk>/Fbn1<+> PMID:7359004; Fbn1<Tsk>/Fbn1<+> PMID:10931876; Fbn1<Tsk>/Fbn1<tm2Rmz> PMID:10931876; 4 more
- Raf1 (Raf1 proto-oncogene, serine/threonine kinase): Raf1<tm1Zim>/Raf1<tm1Zim> PMID:9767153
- Ptges3 (prostaglandin E synthase 3): Ptges3<tm1Nkt>/Ptges3<tm1Nkt> PMID:17719010
- Plec (plectin): Plec<tm1Gwi>/Plec<tm1Gwi> PMID:9389647; Plec<tm2Gwi>/Plec<tm2Gwi> PMID:9389647
- Runx2 (runt related transcription factor 2): Runx2<tm1Kish>/Runx2<tm1Kish> PMID:9182763
- Mia3 (MIA SH3 domain ER export factor 3): Mia3<tm1Lex>/Mia3<tm1Lex> PMID:21606205
- Il1rn (interleukin 1 receptor antagonist): Il1rn<tm1Nick>/Il1rn<tm1Nick> PMID:15086551
- Lyst (lysosomal trafficking regulator): Lyst<bg-grey>/Lyst<bg-grey> PMID:16518687
- Asl (argininosuccinate lyase): Asl<tm1Brle>/Asl<tm1Brle> PMID:22081021
- Emilin1 (elastin microfibril interfacer 1): Emilin1<tm1Gmb>/Emilin1<tm1Gmb> PMID:14701737
- Krt4 (keratin 4): Krt4<tm1Rak>/Krt4<tm1Rak> PMID:9727004
- Ptch2 (patched 2): Ptch2<tm1Hui>/Ptch2<+> PMID:16914743
- Hr (Hr, lysine demethylase and nuclear receptor corepressor): Hr<rhsl>/Hr<rhsl> PMID:15955095; Hr<USP>/Hr<USP> PMID:15665986
- Sharpin (SHANK-associated RH domain interacting protein): Sharpin<cpdm>/Sharpin<cpdm> PMID:8362989
- Pnn (pinin): Pnn<tm1Sps>/Pnn<tm1Sps> PMID:17654715
- Itgb2 (integrin beta 2): Itgb2<tm1Bay>/Itgb2<tm1Bay> PMID:8700894
- Col1a2 (collagen, type I, alpha 2): Col1a2<oim>/Col1a2<oim> PMID:8446583
- Alo1: Alo1/Alo1<+> PMID:15854131; Alo1/Alo1 PMID:15854131
- Vcan (versican): Vcan<em1Hwat>/Vcan<em1Hwat> PMID:31669737
- Alo2: Alo2/Alo2 PMID:15854131; Alo2/Alo2<+> PMID:15854131
- Col5a1 (collagen, type V, alpha 1): Col5a1<tm1Rjw>/Col5a1<+> PMID:16492673; Col5a1<em1Brle>/Col5a1<+> PMID:34740257
- Gorab (golgin, RAB6-interacting): Gorab<Gt(XG183)Byg>/Gorab<Gt(XG183)Byg> PMID:26967474
- P3h1 (prolyl 3-hydroxylase 1): P3h1<tm1Dgen>/P3h1<tm1Dgen> PMID:20363744
- Ryr1 (ryanodine receptor 1, skeletal muscle): Ryr1<tm1.1Dhm>/Ryr1<tm1.1Dhm> PMID:18003898
- Lum (lumican): Lum<tm1Chak>/Lum<tm1Chak> PMID:9606218
- Twist2 (twist basic helix-loop-helix transcription factor 2): Twist2<tm1(cre)Dor>/Twist2<tm1(cre)Dor> PMID:20691403
- Scd1 (stearoyl-Coenzyme A desaturase 1): Scd1<ab>/Scd1<ab> PMID:631559
- Ripk1 (receptor (TNFRSF)-interacting serine-threonine kinase 1): Ripk1<tm1Led>/Ripk1<tm1Led> PMID:9529147
- Col1a1 (collagen, type I, alpha 1): Col1a1<Mov13>/Col1a1<+> PMID:2402497; Col1a1<Aga2>/Col1a1<+> PMID:18248096
- Thbs1 (thrombospondin 1): Thbs1<tm1Hyn>/Thbs1<tm1Hyn> PMID:9657149
- Rhbdf2 (rhomboid 5 homolog 2): Rhbdf2<cub>/Rhbdf2<cub> PMID:12573256
- Uros (uroporphyrinogen III synthase): Uros<tm2Rjde>/Uros<tm3Rjde> PMID:16532394
- Zfp469 (zinc finger protein 469): Zfp469<em1Chms>/Zfp469<em1Chms> PMID:34368841
- Jak1 (Janus kinase 1): Jak1<M1Mhda>/Jak1<+> PMID:23791841
- Shh (sonic hedgehog signaling molecule): Shh<tm1Amc>/Shh<tm1Amc> PMID:9768360
- Rabgef1 (RAB guanine nucleotide exchange factor (GEF) 1): Rabgef1<tm1Glli>/Rabgef1<tm1Glli> PMID:15235600
- Acp2 (acid phosphatase 2, lysosomal): Acp2<nax>/Acp2<nax> PMID:15503243
- Ttc7 (tetratricopeptide repeat domain 7): Ttc7<fsn>/Ttc7<fsn>
- Slc27a4 (solute carrier family 27 (fatty acid transporter), member 4): Slc27a4<tm1.1Wsr>/Slc27a4<tm1.1Wsr> PMID:12821645
- pf (pupoid fetus): pf/pf PMID:6200370
- Col7a1 (collagen, type VII, alpha 1): Col7a1<tm1Uit>/Col7a1<tm1Uit> PMID:10523500; Col7a1<tm1Lbt>/Col7a1<tm1Lbt> PMID:18382769

Further genes annotated to more specific terms (72):
- Acer1 (alkaline ceramidase 1)
- Adam17 (a disintegrin and metallopeptidase domain 17)
- Ash1l (ASH1 like histone lysine methyltransferase)
- Awat1 (acyl-CoA wax alcohol acyltransferase 1)
- Awat2 (acyl-CoA wax alcohol acyltransferase 2)
- ba (bare)
- Bgn (biglycan)
- Bmal1 (basic helix-loop-helix ARNT like 1)
- Braf (B-Raf proto-oncogene, serine/threonine kinase)
- Brd4 (bromodomain containing 4)
- Bub1b (BUB1B, mitotic checkpoint serine/threonine kinase)
- Cbs (cystathionine beta-synthase)
- Cd19 (CD19 antigen)
- Cdsn (corneodesmosin)
- Cidea (cell death-inducing DNA fragmentation factor, alpha subunit-like effector A)
- Col3a1 (collagen, type III, alpha 1)
- Col5a2 (collagen, type V, alpha 2)
- Cst6 (cystatin E/M)
- Ctnnb1 (catenin beta 1)
- Ctse (cathepsin E)
- Ctsl (cathepsin L)
- Cyp7a1 (cytochrome P450, family 7, subfamily a, polypeptide 1)
- Dcn (decorin)
- Dpt (dermatopontin)
- Dsc1 (desmocollin 1)
- Dsg4 (desmoglein 4)
- Eda (ectodysplasin-A)
- Edar (ectodysplasin-A receptor)
- Edaradd (EDAR associated via death domain)
- Efemp2 (epidermal growth factor-containing fibulin-like extracellular matrix protein 2)
- Egr1 (early growth response 1)
- Far2 (fatty acyl CoA reductase 2)
- Fgfr2 (fibroblast growth factor receptor 2)
- Fign (fidgetin)
- Flt4 (FMS-like tyrosine kinase 4)
- Hpgds (hematopoietic prostaglandin D synthase)
- Hsd3b6 (hydroxy-delta-5-steroid dehydrogenase, 3 beta- and steroid delta-isomerase 6)
- Ifih1 (interferon induced with helicase C domain 1)
- Il22 (interleukin 22)
- Lmna (lamin A)
- Ltbp4 (latent transforming growth factor beta binding protein 4)
- Mirc55
- Mpzl3 (myelin protein zero-like 3)
- Noa (Naruto Otsuka atrichia)
- Polb (polymerase (DNA directed), beta)
- Porcn (porcupine O-acyltransferase)
- Ppp1r13l (protein phosphatase 1, regulatory subunit 13 like)
- Ppp2r5a (protein phosphatase 2, regulatory subunit B', alpha)
- Ptch1 (patched 1)
- Ptgdr (prostaglandin D receptor)
- Ptgds (prostaglandin D2 synthase (brain))
- Rag1 (recombination activating 1)
- Rassf9 (Ras association (RalGDS/AF-6) domain family (N-terminal) member 9)
- Relb (Relb proto-oncogene, NFKB subunit)
- Rgn (regucalcin)
- Rxra (retinoid X receptor alpha)
- Scg5 (secretogranin V)
- Soat1 (sterol O-acyltransferase 1)
- Socs2 (suppressor of cytokine signaling 2)
- Sod1 (superoxide dismutase 1, soluble)
- Stim1 (stromal interaction molecule 1)
- Stol
- Tbk1 (TANK-binding kinase 1)
- Tgfa (transforming growth factor alpha)
- Tnfaip3 (tumor necrosis factor, alpha-induced protein 3)
- Traf6 (TNF receptor-associated factor 6)
- Trp53 (transformation related protein 53)
- Trp63 (transformation related protein 63)
- Vdr (vitamin D (1,25-dihydroxyvitamin D3) receptor)
- wal (waved alopecia)
- Zap70 (zeta-chain (TCR) associated protein kinase)
- Zdhhc13 (zinc finger, DHHC domain containing 13)

Phenotype: abnormal dermal layer morphology
any structural anomaly or atypical condition of the dermal layer of the skin
Identifier: MP:0001243
Synonyms: abnormal corium morphology; abnormal cutis vera morphology; abnormal dermis morphology
Parent terms: is a abnormal skin morphology
Child terms with annotated genes: thin dermal layer (21); thick dermal layer (23); mixed cellular infiltration to dermis (18); dermal cyst (8); dermal hyperplasia (5); abnormal dermis reticular layer morphology (4); abnormal dermal mast cell morphology (3); abnormal skin sebaceous gland morphology (24); abnormal dermis papillary layer morphology (6)
